# hsa-miR-1258

Organism: Homo sapiens
Source: Harmonizome dataset MiRTarBase microRNA Targets
Set type: microRNA
Association: target gene-microRNA associations from low-throughput or high-throughput microRNA targeting studies
Measurement: association by data aggregation

microRNA 1258. microRNAs (miRNAs) are short (20-24 nt) non-coding RNAs that are involved in post-transcriptional regulation of gene expression in multicellular organisms by affecting both the stability and translation of mRNAs. miRNAs are transcribed by RNA polymerase II as part of capped and polyadenylated primary transcripts (pri-miRNAs) that can be either protein-coding or non-coding. The primary transcript is cleaved by the Drosha ribonuclease III enzyme to produce an approximately 70-nt stem-loop precursor miRNA (pre-miRNA), which is further cleaved by the cytoplasmic Dicer ribonuclease to generate the mature miRNA and antisense miRNA star (miRNA*) products. The mature miRNA is incorporated into a RNA-induced silencing complex (RISC), which recognizes target mRNAs through imperfect base pairing with the miRNA and most commonly results in translational inhibition or destabilization of the target mRNA. The RefSeq represents the predicted microRNA stem-loop. [provided by RefSeq, Sep 2009] (NCBI Entrez Gene Database, 100302172)

Genes (1):
HPSE

Link: http://mirtarbase.mbc.nctu.edu.tw/php/detail.php?mirtid=MIRT005537
